resukts
Homo sapiens, Harmonizome dataset GeneRIF Biological Term Annotations

Set type: biological term
Association: gene-biological term associations from literature-supported statements describing functions of genes
Measurement: association by literature curation

Genes (8):
- HLA-B (major histocompatibility complex, class I, B)
- CACNA1C (calcium voltage-gated channel subunit alpha1 C)
- ZNF804A (zinc finger protein 804A)
- COMT (catechol-O-methyltransferase)
- B4GALNT1 (beta-1,4-N-acetyl-galactosaminyltransferase 1)
- ERCC2 (ERCC excision repair 2, TFIIH core complex helicase subunit)
- NOS1 (nitric oxide synthase 1)
- BIN1 (bridging integrator 1)
